GOBP_MOTILE_CILIUM_ASSEMBLY
Homo sapiens, MSigDB 2026.2.Hs, GO biological process

motile cilium assembly

Exact source: GO:0044458

Members (73):
- DZIP1 (DAZ interacting zinc finger protein 1)
- CFAP157 (cilia and flagella associated protein 157)
- RAB10 (RAB10, member RAS oncogene family)
- TTC12 (tetratricopeptide repeat domain 12)
- DMD (dystrophin)
- CFAP43 (cilia and flagella associated protein 43)
- MEIG1 (meiosis/spermiogenesis associated 1)
- MYCBPAP (MYCBP associated protein)
- FOXJ1 (forkhead box J1)
- CFAP58 (cilia and flagella associated protein 58)
- BBS5 (Bardet-Biedl syndrome 5)
- CFAP47 (cilia and flagella associated protein 47)
- RSPH6A (radial spoke head 6 homolog A)
- DNAH1 (dynein axonemal heavy chain 1)
- RSPH9 (radial spoke head component 9)
- CFAP97D1 (CFAP97 domain containing 1)
- DYNLL1 (dynein light chain LC8-type 1)
- CFAP44 (cilia and flagella associated protein 44)
- DNAAF11 (dynein axonemal assembly factor 11)
- VDAC3 (voltage dependent anion channel 3)
- CFAP20 (cilia and flagella associated protein 20)
- TTLL1 (TTL family tubulin polyglutamylase complex subunit L1)
- BBS2 (Bardet-Biedl syndrome 2)
- MCIDAS (multiciliate differentiation and DNA synthesis associated cell cycle protein)
- LRRK2 (leucine rich repeat kinase 2)
- PFN4 (profilin family member 4)
- CFAP53 (cilia and flagella associated protein 53)
- ARMC12 (armadillo repeat containing 12)
- DNAH7 (dynein axonemal heavy chain 7)
- YIF1B (Yip1 interacting factor homolog B, membrane trafficking protein)
- CEP131 (centrosomal protein 131)
- ENKD1 (enkurin domain containing 1)
- CFAP61 (cilia and flagella associated protein 61)
- FSIP2 (fibrous sheath interacting protein 2)
- KLC3 (kinesin light chain 3)
- IFT81 (intraflagellar transport 81)
- DRC9 (dynein regulatory complex subunit 9)
- CEP128 (centrosomal protein 128)
- CCDC38 (coiled-coil domain containing 38)
- GK2 (glycerol kinase 2)
- LRRC46 (leucine rich repeat containing 46)
- DNAH12 (dynein axonemal heavy chain 12)
- AHI1 (Abelson helper integration site 1)
- CCDC181 (coiled-coil domain containing 181)
- SPATA6 (spermatogenesis associated 6)
- TBC1D21 (TBC1 domain family member 21)
- CFAP206 (cilia and flagella associated protein 206)
- DNALI1 (dynein axonemal light intermediate chain 1)
- DRC7 (dynein regulatory complex subunit 7)
- RAB29 (RAB29, member RAS oncogene family)
- SPAG17 (sperm associated antigen 17)
- MNS1 (meiosis specific nuclear structural 1)
- DNAH3 (dynein axonemal heavy chain 3)
- E2F4 (E2F transcription factor 4)
- NSUN7 (NOP2/Sun RNA methyltransferase family member 7)
- CCDC40 (coiled-coil domain 40 molecular ruler complex subunit)
- DNAAF3 (dynein axonemal assembly factor 3)
- SPEF2 (sperm flagellar and cilia associated 2)
- ZMYND10 (zinc finger MYND-type containing 10)
- TPGS1 (tubulin polyglutamylase complex subunit 1)
- CFAP221 (cilia and flagella associated protein 221)
- ARMC2 (armadillo repeat containing 2)
- CFAP65 (cilia and flagella associated protein 65)
- CCDC39 (coiled-coil domain 39 molecular ruler complex subunit)
- KATNIP (katanin interacting protein)
- DNAAF1 (dynein axonemal assembly factor 1)
- TTLL5 (tubulin tyrosine ligase like 5)
- BBOF1 (basal body orientation factor 1)
- CFAP69 (cilia and flagella associated protein 69)
- ZMYND12 (zinc finger MYND-type containing 12)
- CFAP54 (cilia and flagella associated protein 54)
- DNHD1 (dynein heavy chain domain 1)
- CCDC146 (coiled-coil domain containing 146)
